Organism: Homo sapiens
Source: Probes & Drugs

Targets (19):
- BLM (BLM RecQ like helicase): biochemical pActivity 4.9
- CYP2C19 (cytochrome P450 family 2 subfamily C member 19): biochemical pActivity 4.4
- CYP2C9 (cytochrome P450 family 2 subfamily C member 9): biochemical pActivity 4.75
- CYP2D6 (cytochrome P450 family 2 subfamily D member 6 (gene/pseudogene)): biochemical pActivity 4.5
- CYP3A4 (cytochrome P450 family 3 subfamily A member 4): biochemical pActivity 5.1
- LEF: biochemical pActivity 4.9
- NPSR1 (neuropeptide S receptor 1): biochemical pActivity 5.0
- PDE4A (phosphodiesterase 4A): biochemical pActivity 4.17
- PDE4B (phosphodiesterase 4B): biochemical pActivity 4.17
- PDE4C (phosphodiesterase 4C): biochemical pActivity 4.17
- PDE4D (phosphodiesterase 4D): biochemical pActivity 4.17
- PDE5A (phosphodiesterase 5A): inhibitor; biochemical pActivity 9.5
- PDE6A (phosphodiesterase 6A): biochemical pActivity 7.25
- PDE6B (phosphodiesterase 6B): biochemical pActivity 7.25
- PDE6C (phosphodiesterase 6C): biochemical pActivity 7.25
- PDE6D (phosphodiesterase 6D): biochemical pActivity 7.25
- PDE6G (phosphodiesterase 6G): biochemical pActivity 7.25
- PDE6H (phosphodiesterase 6H): biochemical pActivity 7.25
- PMP22 (peripheral myelin protein 22): biochemical pActivity 4.07

Compound: T0156
